RIG-I/MDA5 mediated induction of IFN-alpha/beta pathways
Homo sapiens, Harmonizome dataset Reactome Pathways 2014

Link: http://www.reactome.org/PathwayBrowser/#/R-HSA-168928
Set type: pathway

Genes (79):
- AGER (advanced glycosylation end-product specific receptor)
- APP (amyloid beta precursor protein)
- ATG12 (autophagy related 12)
- ATG5 (autophagy related 5)
- CASP10 (caspase 10)
- CASP8 (caspase 8)
- CHUK (component of inhibitor of nuclear factor kappa B kinase complex)
- CREBBP (CREB binding lysine acetyltransferase)
- CYLD (CYLD lysine 63 deubiquitinase)
- DHX36 (DEAH-box helicase 36)
- DHX58 (DExH-box helicase 58)
- DHX9 (DExH-box helicase 9)
- EP300 (EP300 lysine acetyltransferase)
- FADD (Fas associated via death domain)
- HERC5 (HECT and RLD domain containing E3 ubiquitin protein ligase 5)
- HMGB1 (high mobility group box 1)
- IFIH1 (interferon induced with helicase C domain 1)
- IFNA1 (interferon alpha 1)
- IFNA10 (interferon alpha 10)
- IFNA14 (interferon alpha 14)
- IFNA16 (interferon alpha 16)
- IFNA17 (interferon alpha 17)
- IFNA2 (interferon alpha 2)
- IFNA21 (interferon alpha 21)
- IFNA4 (interferon alpha 4)
- IFNA5 (interferon alpha 5)
- IFNA6 (interferon alpha 6)
- IFNA7 (interferon alpha 7)
- IFNA8 (interferon alpha 8)
- IFNB1 (interferon beta 1)
- IKBKB (inhibitor of nuclear factor kappa B kinase subunit beta)
- IKBKE (inhibitor of nuclear factor kappa B kinase subunit epsilon)
- IKBKG (inhibitor of nuclear factor kappa B kinase regulatory subunit gamma)
- IRF1 (interferon regulatory factor 1)
- IRF2 (interferon regulatory factor 2)
- IRF3 (interferon regulatory factor 3)
- IRF7 (interferon regulatory factor 7)
- ISG15 (ISG15 ubiquitin like modifier)
- ITCH (itchy E3 ubiquitin protein ligase)
- MAP3K1 (mitogen-activated protein kinase kinase kinase 1)
- MAVS (mitochondrial antiviral signaling protein)
- MYD88 (MYD88 innate immune signal transduction adaptor)
- NFKB1 (nuclear factor kappa B subunit 1)
- NFKB2 (nuclear factor kappa B subunit 2)
- NFKBIA (NFKB inhibitor alpha)
- NFKBIB (NFKB inhibitor beta)
- NLRC5 (NLR family CARD domain containing 5)
- NLRX1 (NLR family member X1)
- OTUD5 (OTU deubiquitinase 5)
- PCBP2 (poly(rC) binding protein 2)
- PIN1 (peptidylprolyl cis/trans isomerase, NIMA-interacting 1)
- RELA (RELA proto-oncogene, NF-kB subunit)
- RIGI (RNA sensor RIG-I)
- RIPK1 (receptor interacting serine/threonine kinase 1)
- RNF125 (ring finger protein 125)
- RNF135 (ring finger protein 135)
- RPS27A (ribosomal protein S27a)
- S100A12 (S100 calcium binding protein A12)
- S100B (S100 calcium binding protein B)
- SAA1 (serum amyloid A1)
- SIKE1 (suppressor of IKBKE 1)
- TANK (TRAF family member associated NFKB activator)
- TAX1BP1 (Tax1 binding protein 1)
- TBK1 (TANK binding kinase 1)
- TKFC (triokinase and FMN cyclase)
- TNFAIP3 (TNF alpha induced protein 3)
- TRAF2 (TNF receptor associated factor 2)
- TRAF3 (TNF receptor associated factor 3)
- TRAF6 (TNF receptor associated factor 6)
- TRIM25 (tripartite motif containing 25)
- UBA52 (ubiquitin A-52 residue ribosomal protein fusion product 1)
- UBA7 (ubiquitin like modifier activating enzyme 7)
- UBB (ubiquitin B)
- UBC (ubiquitin C)
- UBE2D1 (ubiquitin conjugating enzyme E2 D1)
- UBE2D2 (ubiquitin conjugating enzyme E2 D2)
- UBE2D3 (ubiquitin conjugating enzyme E2 D3)
- UBE2K (ubiquitin conjugating enzyme E2 K)
- UBE2L6 (ubiquitin conjugating enzyme E2 L6)
